PMC6957738 F1
Homo sapiens, Enrichr library PFOCR Pathways 2023

Study: PMC6957738
Set type: genes read from a pathway figure of a published paper
Resource: https://pfocr.wikipathways.org/

Genes (13):
- AQP2 (aquaporin 2)
- PTEN (phosphatase and tensin homolog)
- AVP (arginine vasopressin)
- RAF1 (Raf-1 proto-oncogene, serine/threonine kinase)
- EGF (epidermal growth factor)
- ERBB2 (erb-b2 receptor tyrosine kinase 2)
- GRB2 (growth factor receptor bound protein 2)
- RALGDS (ral guanine nucleotide dissociation stimulator)
- SRC (SRC proto-oncogene, non-receptor tyrosine kinase)
- HBEGF (heparin binding EGF like growth factor)
- TGFB1 (transforming growth factor beta 1)
- CFTR (CF transmembrane conductance regulator)
- TGFA (transforming growth factor alpha)
